Organism: Xenopus laevis
Source: Gene Ontology annotations
Aspect: biological process
Evidence codes: IDA direct assay; IEA electronic annotation; IMP mutant phenotype; ISA sequence alignment; ISS sequence or structural similarity

Genes annotated directly (3):
- fgf9.S (fibroblast growth factor 9 S homeolog): acts upstream of or within, ISA PMID:16219985
- foxg1.L (forkhead box G1 L homeolog): acts upstream of or within, IMP PMID:10683182
- gdf6.L (growth differentiation factor 6 L homeolog): acts upstream of or within, IDA PMID:17010201; IMP PMID:17010201

Genes annotated directly: acts upstream of or within, IEA (34):
clcf1.L clcf1.S egfr.L egfr.S ereg.L ereg.S fgf3.L fgfr1.L fgfr2.L fgfr2.S fgfr3.L fgfr3.S fgfr4.L fgfr4.S il11.S il34.L il34.S itgb3.L jak2.L pdgfa.L pdgfa.S pdgfb.L pdgfb.S ptk2.L ptk2.S
ptk2b.L ptk2b.S slc35f6.L slc35f6.S tgfa.L tgfa.S vegfc.L vegfc.S XB5893022.L

Genes annotated directly: acts upstream of or within, ISS (12):
- cnot7.S (CCR4-NOT transcription complex subunit 7 S homeolog)
- cops9.S (COP9 signalosome subunit 9 S homeolog)
- fgf1.L (fibroblast growth factor 1 L homeolog)
- garem1.S (GRB2 associated regulator of MAPK1 subtype 1 S homeolog)
- igf2.L (insulin like growth factor 2 L homeolog)
- igf2.S (insulin like growth factor 2 S homeolog)
- lyn.L (LYN proto-oncogene, Src family tyrosine kinase L homeolog)
- ptn.L (pleiotrophin L homeolog)
- ptn.S (pleiotrophin S homeolog)
- rela.L (RELA proto-oncogene, NF-kB subunit L homeolog)
- tfap2b.L (transcription factor AP-2 beta L homeolog)
- tipin.L (timeless interacting protein L homeolog)

Further genes annotated to more specific terms (10):
extl3.L, dhx9.L, id2.S, extl3.S, rassf10.L, id2.L, kdm1a.L, kat7.L, rbpms2.S, akt1.S

GO term: positive regulation of cell population proliferation
Any process that activates or increases the rate or extent of cell proliferation.
Identifier: GO:0008284
Synonyms: up regulation of cell proliferation; up-regulation of cell proliferation; upregulation of cell proliferation
Parent terms: is a regulation of cell population proliferation; is a positive regulation of cellular process
Regulates: positively regulates cell population proliferation
Child terms with annotated genes: positive regulation of mesenchymal cell proliferation (1); positive regulation of fibroblast proliferation (1); positive regulation of smooth muscle cell proliferation (3); positive regulation of epithelial cell proliferation (4); positive regulation of cardiac muscle cell proliferation (1); positive regulation of neural precursor cell proliferation (2); positive regulation of stem cell proliferation (1)
